Curated Gene Ontology annotations of one organism
Evidence codes: ISS sequence or structural similarity

copper ion binding (molecular function, GO:0005507)
- PRNP (Major prion protein): enables, ISS

Golgi apparatus (cellular component, GO:0005794)
- PRNP: located in, ISS

membrane raft (cellular component, GO:0045121)
- PRNP: colocalizes with, ISS

mitochondrial inner membrane (cellular component, GO:0005743)
- MT-CYB (Cytochrome b): located in, ISS

plasma membrane (cellular component, GO:0005886)
- PRNP: located in, ISS

Organism: Cervus canadensis nelsoni
